TRAFD1 (Homo sapiens): relations recorded in curated interaction databases

TRAFD1 interacts with ACAD11 (IntAct/BioGRID) [PMID 28514442, 33961781]; ALG10B (IntAct/BioGRID) [PMID 28514442]; AMBRA1 (BioGRID) [PMID 30166453]; ARAF (BioGRID) [PMID 29777862]; ASPM (IntAct/BioGRID) [PMID 28436967, 28514442, 33961781]; BAG6 (BioGRID) [PMID 24981174]; BBS4 (IntAct/BioGRID) [PMID 27173435]; BCAR1 (BioGRID) [PMID 33001583]; BRD1 (BioGRID) [PMID 31753913]; BTBD1 (IntAct/BioGRID) [PMID 28514442, 33961781]; CCNF (BioGRID) [PMID 33729478]; CDK20 (IntAct/BioGRID) [PMID 23602568]; CFTR (IntAct/BioGRID) [PMID 26618866, 35156780, 36012204]; CLEC16A (BioGRID) [PMID 36538041]; CLTC (IntAct/BioGRID) [PMID 26496610]; CUL3 (BioGRID) [PMID 35563538]; E2F4 (BioGRID) [PMID 35253629]; EGFR (BioGRID) [PMID 28065597]; EGLN3 (BioGRID) [PMID 26972000]; FAS (BioGRID) [PMID 34917906]; FZR1 (BioGRID) [PMID 33306668]; H1-4 (IntAct/BioGRID) [PMID 30021884]; HNRNPH1 (BioGRID) [PMID 26760575]; HSCB (IntAct/BioGRID) [PMID 28380382]; HSPA5 (IntAct/BioGRID) [PMID 26496610].
TRAFD1 interacts with HTT (IntAct/BioGRID) [PMID 17500595, 23275563]; IGF1R (IntAct/BioGRID) [PMID 35384245]; ILK (IntAct/BioGRID) [PMID 23455922]; IQCF2 (BioGRID) [PMID 33961781]; ISG15 (BioGRID) [PMID 34599178]; KCNK3 (IntAct) [PMID 36012204]; KDELR1 (IntAct/BioGRID) [PMID 28514442, 33961781]; LMBR1L (BioGRID) [PMID 31073040]; MAPK6 (BioGRID) [PMID 26972000]; MARCHF4 (BioGRID) [PMID 32614325]; NAA15 (IntAct/BioGRID) [PMID 28514442, 33961781]; NGLY1 (IntAct/BioGRID) [PMID 25416956, 31515488, 32296183]; OTUB1 (IntAct) [PMID 26752685]; P2RY6 (IntAct/BioGRID) [PMID 30833792]; PAN2 (BioGRID) [PMID 23398456]; PARP1 (BioGRID) [PMID 35013556]; PLEKHA4 (BioGRID) [PMID 31091453]; PPP1R15A (IntAct) [PMID 29109149]; PRKN (BioGRID) [PMID 35256949, 35509820, 35987950]; RIPK4 (IntAct/BioGRID) [PMID 26972000]; RNF31 (BioGRID) [PMID 27545878]; TENT5A (IntAct/BioGRID) [PMID 26496610]; TES (BioGRID) [PMID 28378594]; TRAF6 (IntAct/BioGRID) [PMID 16221674]; TRIM67 (BioGRID) [PMID 36215168].
TRAFD1 interacts with UBC (BioGRID) [PMID 16196087, 23314748]; UBQLN2 (BioGRID) [PMID 33277362]; VHL (BioGRID) [PMID 21942715]; VPS33A (BioGRID) [PMID 29778605]; XKRX (IntAct/BioGRID) [PMID 28514442, 33961781]; XPO1 (BioGRID) [PMID 26673895]; ZNF131 (BioGRID) [PMID 26841866].